hypermanganesemia with dystonia 2
Xenopus laevis, Alliance of Genome Resources disease annotations

A hypermanganesemia with dystonia that is characterized predominantly by loss of motor milestones in the first years of life and has material basis in homozygous mutation in the SLC39A14 gene on chromosome 8p21.

Identifier: DOID:0080537
Synonyms: HMNDYT2
Parent terms: is a hypermanganesemia with dystonia
Evidence codes: IEA electronic annotation

Associated genes (2):
- slc39a14.S (solute carrier family 39 (zinc transporter), member 14 S homeolog): implicated via orthology, IEA based on SLC39A14 (Hsa)
- slc39a14.L (solute carrier family 39 (zinc transporter), member 14 L homeolog): implicated via orthology, IEA based on SLC39A14 (Hsa)
